Gene list: TTN human kinase ARCHS4 coexpression
Species: Homo sapiens
Database: Enrichr library ARCHS4 Kinases Coexp
Set type: genes whose expression correlates most with the named gene across public RNA-seq samples
Resource: http://amp.pharm.mssm.edu/archs4

Genes (299):
PHTF2, FBXO40, CIPC, MYH2, CKM, JPH2, NIPSNAP2, SYPL2, USP13, PDLIM5, XIRP1, CAP2, SYNPO2, FBXO32, ATP2A2, COL4A3, PTPRQ, AK1, MYL2, MYADML2, GYS1, STBD1, LRRC20, TMEM52, VGLL2,
ACTN2, LRRC2, CA3, HSPB2-C11orf52, RAPSN, PPDPFL, UBR3, KY, LRRC39, MYOM3, DHRS7C, STYXL2, MYH7B, NPY6RP, THBS4, SAMD4A, ATP1B4, MYO18B, XPO4, FSD2, AMPD1, YBX3, FYCO1, KLHL41, TNNI1,
ENO3, OBSCN, SETD7, PGM5, MSS51, CFL2, ANKRD23, PACSIN3, PTP4A3, MYOM2, TXLNB, MLIP, IP6K3, PLPP7, UNC45B, BTBD1, NT5C1A, ASB10, CAPN3, ADSS1, PGAM2, F8, MYLK2, BIN1, POPDC1,
ART1, MYF6, MYOZ2, SRL, MYO18A, RPL7P3, FHIP1A, SLC25A4, RP11-451G4.2, PFKM, YIPF7, AGBL1, LMCD1, SYNPO2L, FABP3, CCDC141, HSPB3, KLHL24, ACTN3, PEBP4, COX7A1, DUSP13B, DUSP29, SMPX, CH17-472G23.4,
TNNT3, MYLK4, TRIM72, NEB, RPL3L, NDUFS1, HSPB8, LMOD2, PADI2, ACTA1, CLCN1, COX6A2, LAMA2, ASB2, KBTBD13, POPDC2, RHOBTB1, DCAF6, CHRNA10, SH3BGR, ANKRD2, CORO6, DES, MYOT, SVIL2P,
SSPN, KIF13A, PFKFB1, SNTA1, MYH1, LRRC30, CYB5R1, CACNA1S, SORBS1, DMPK, CLTCL1, CAV3, FNDC5, SPTB, MYL11, NRAP, SMTNL1, TNNC1, DDIT4L, HERC1, CACNA2D1, LRRC14B, NNT, XIRP2, ALPK2,
CASQ2, AC013461.1, HSPB7, KLHL38, SYNM, CACNB1, CTNNA3, CALML6, ASB14, MYOM1, MYOZ1, SLC20A2, TRIM63, FILIP1L, CAND2, SVIL, RYR1, SMYD1, ANO5, TRDN, DMD, JPH1, ABRA, TNNC2, CACNG1,
PRSS44P, PDLIM3, MYH8, KLHL40, MYH7, PRSS42P, TECRL, SLN, MYBPC2, SGCA, CKMT2, PGM1, ALPK3, CSRP3, KLHL34, DUSP26, ADPRHL1, FLNC, ZYG11B, PDE4DIP, ITGB1BP2, FITM1, TMOD4, RP11-766F14.2, MYOZ3,
PPP1R3A, SGCG, ZBTB47, MYL3, PLN, TNNI2, TNNT1, SMOC2, AC096949.1, TRIM7, CHRNG, RBM24, PYGM, ASB11, PRKAA2, SYNPO, VWA8, PCNT, KLHL30, FHL3, TCAP, FHOD3, MYL1, SEMA6C, ASB15,
AGL, NFE2L1, KCNJ11, APOBEC2, PPP2R3A, MAP4, WI2-1896O14.1, TACC2, TCEA3, PRKAG3, PPARGC1A, HJV, FBP2, HRC, KCNJ12, TRIM54, MFN2, SGCD, KLHL31, EGF, PHKA1, PPP1R3C, MACROD1, PRKG1, MYPN,
FILIP1, S100A1, CASQ1, STAC3, IDI2, KCNS3, C10orf71, FHL1, ABLIM2, SPEG, UCP3, LDB3, ATP2A1, NEXN, PERM1, SCN4A, MB, TPM2, FHL5, KBTBD12, SMTNL2, TMEM38A, TBX15, OGDH, FXYD1,
PRKCQ, PROB1, DENND2C, AMOTL1, COQ8A, MYBPC1, HHATL, FEM1A, PINK1, SMCO1, ZNF106, CASTOR2, POPDC3, ARHGAP10, SHISA4, CLIC5, PPP1R3B, PKIA, GPD1L, NMRK2, SLC25A12, ART3, ASB5, KIF1C
